Transcription factor: ZNF671 (zinc finger protein 671)
Species: Homo sapiens
Database: ChEA3 tissue library, osteoblast
Content: genes co-expressed with the factor in samples of this tissue

Co-expressed genes (300):
ZNF154, ZNF134, SLC37A3, RNF19A, ZNF615, ZNF491, RALGAPB, ZNF45, EXD2, ZNF287, ZNF189, DAAM1, RAB3GAP1, PLEKHA8, SGMS2, NCKAP1, ZNF449, LRP6, ZFP3, RNF146, BTN2A3P, RP11-295P9.13, ZNF224, MFAP3, ZDHHC17,
FSTL1, CALHM5, OR2C3, ADAMTS10, FEM1B, ZNF112, MAN1A2, DOP1A, COG3, ATP11B, TRAF5, ZNF597, USP38, FAN1, TRAPPC11, SLC9A6, ZKSCAN8, ZNF234, PARVA, TMEM117, KMT5B, CLCC1, EVI5, STK38, EOGT,
FHIP2A, DCAF17, GLS, DIPK1A, VCL, ZNF18, SLC7A6, ZNF12, EDIL3, ZNF418, AP4E1, AMMECR1L, CHST15, ARMCX4, RNF103, ADCY6, VPS13A, PDLIM5, ZNF329, ELMO2, PKD2, SEL1L, CALD1, SCYL2, ZNF550,
FAM91A1, NAP1L3, RC3H2, MED23, INPP4A, GPBP1L1, VCAN, HIVEP1, PTPRM, MIA3, RIMKLB, EBLN2, C1orf198, SCAF11, TNKS2, PON2, WBP1L, AFAP1, ZNF662, ATP2C1, ITGAV, TBCEL, TMEM168, ZNF10, FAM13B,
KDM5B, LMF1, AF011889.5, ZBTB40, ATRN, ZNF641, ITSN2, ZNF582, ABHD13, SSH1, WDR11, CCN2, YTHDC2, CTTNBP2NL, LYSMD4, TANC1, GOLM2, ZNF17, ZBTB11, ROR1, UBR2, SLC30A4, STK38L, ANKRD6, ZNF81,
EDEM3, AFF4, VPS26B, FARP2, LUZP1, ZFP28, TNFAIP1, ZFHX2, KIAA0232, RP11-848P1.9, CAPN7, ZNF304, PEAK1, MTDH, IDE, TM9SF2, CCNT2, HERC2P10, LONP2, FZD6, HEATR5A, MARCHF6, TMEM47, ATAD1, LPP,
ZNF248, RGL4, RP11-219A15.1, PHF8, IGLV5-52, ZNF140, ZFC3H1, ZMAT3, ZNF75D, GON4L, SUN1, PIGN, MON2, ITFG1, CPEB2, PAFAH1B1, SEC24B, BTRC, MPDZ, KLHL20, PTPN21, KIDINS220, SPIN3, PSEN1, SGPL1,
NCOA7, VNN1, ZNF547, FZD7, HYCC2, MAP4K5, FKBP9, STRIP1, WDR26, MFN1, XPNPEP1, ZNF251, LPGAT1, THBS2, LRRC37A16P, LATS1, OGA, ZNF614, STAT4, ALDH4A1, GNAQ, ZRANB1, TEP1, TRIM4, DNAJB14,
ARID4B, COG5, TMEM87A, FNBP4, B3GALNT1, FBXW11, FBXO3, PCDHGA7, ZNF566, CMTR2, PFN1P6, POGLUT1, CSPP1, NF1, SLC9A7P1, EXOC6B, GPR107, MYSM1, ANKRD13C, ZHX1, ZNF211, CAPRIN2, TRAF6, TRAPPC10, UBR3,
ANXA9, ACAD11, PHKB, BBX, EFR3A, CPD, ATP6AP2, ZNF623, FAM8A1, N4BP1, CCDC186, SS18, RBAK, CYP2E1, RNF180, DCAF8, TBC1D19, TMCC1, FHL1, PPIC, SLC35B3, CMTM4, NEO1, ADCY10P1, ZKSCAN1,
CTD-2623N2.3, SOS1, ARMCX5, AC063976.7, ZNF398, KLHL9, SOS2, UTP14C, ZBTB5, ZNF439, ZNF181, ZNF616, ADAMTS7, ZNF607, TOR1B, RNF41, TP53INP1, ZSCAN32, BRD10, ZNF561, RALGAPA1, TASOR2, ZNF655, PAPSS1, ZNF846,
UBXN4, RABGAP1, SIPA1L1, CCDC146, RIMS1, RP1-290F12.3, SIDT2, ZNF613, GSK3B, FBN1, GLT8D1, MOSPD2, BST1, ZNF225, MEF2A, SERAC1, ZNF879, VWA8, AHCYL2, ZMYND11, PIGK, UBE2FP3, FNDC3B, ANKRD50, SETD2
